# Floxuridine (FdU)

Organism: Homo sapiens
Source: miEAA, SM2miR mature

microRNAs (9):
- hsa-miR-1226-5p
- hsa-miR-23a-5p
- hsa-miR-24-3p
- hsa-miR-323a-3p
- hsa-miR-454-3p
- hsa-miR-500a-5p
- hsa-miR-501-5p
- hsa-miR-650
- hsa-miR-874-3p
